Chromosome 12 trisomy 12q
Homo sapiens, Enrichr library Rare Diseases AutoRIF ARCHS4 Predictions

Set type: genes associated with a disease
Resource: https://amp.pharm.mssm.edu/geneshot/

Genes (200):
ABCC1, ABHD2, ACIN1, ACTR2, ACTR3, ADAR, AFF4, AGPAT3, AHNAK, AKT1, ANAPC2, ANKRD52, ANO6, ANXA11, ANXA6, APH1A, APLP2, ARAP1, ARF3, ARFGEF2, ARHGAP35, ARHGEF11, ARHGEF2, ATP11B, ATP13A3,
ATP2A2, ATP2B4, ATXN1L, ATXN7L3, BLTP2, BPNT2, CALR, CANX, CDC42BPB, CDC50A, CHD3, CHPF2, CHST15, CLTC, CMTR1, CNOT1, CPD, CTDSP2, DDX17, DENND5A, DIAPH1, DNAJC5, DNM2, ECE1, EFR3A,
EHBP1L1, EIF4B, EIF4G1, ELF4, ERBIN, ERGIC1, ESYT2, FAM120A, FAM168B, FLII, FLNA, FOSL2, GANAB, GBF1, GCN1, GNAI2, GNB1, GPR107, GRINA, GRK2, GTF3C1, HDLBP, HNRNPL, HTT, HUWE1,
IGF2R, IL13RA1, INPPL1, IPO7, IQGAP1, ISY1-RAB43, KDM2A, KDM5C, KHNYN, KIF13A, KLF13, LAMP1, LASP1, LRP1, LRP10, MAP3K3, MAPKAPK2, MBD2, MCL1, MED13, MGAT1, MINK1, MLEC, MPRIP, MSN,
MTPN, MYH9, MYO9B, MYOF, NACC2, NADK, NBEAL2, NCF2, NDST1, NFE2L1, NIBAN1, NOP9, NOTCH2, NUFIP2, NUMA1, NUP98, OGFRL1, OSBP, PACS1, PACSIN2, PBX2, PCNX1, PICALM, PIEZO1, PLEKHM2,
PNPLA6, PPP1R9B, PPP3R1, PPTC7, PREX1, PRKACA, PRPF8, PRRC2A, PXN, RAB35, RAB5B, RAD23B, RALGAPB, RAPGEF1, RIC1, RNF169, RXRA, SBF1, SBNO2, SEC16A, SEC61A1, SEPTIN9, SH3BP5L, SIRPA, SKI,
SLC6A6, SLK, SMCR8, SMG5, SNX18, SORL1, SP1, SRRM2, SSH2, STAT6, STRN, SUN2, SUPT6H, TAOK2, TATDN2, TBC1D2B, TBC1D9B, TCF20, TEP1, TFE3, TGOLN2, TIMP2, TLN1, TLR4, TM9SF3,
TMEM127, TRAPPC10, TRIM25, TRIP12, TRRAP, UBE3C, UBN1, UBP1, UBQLN1, UBR4, UGGT1, UHMK1, UPF1, USP32, VASP, VPS13D, WDR1, WDR26, WNK1, XPO6, ZDHHC20, ZDHHC5, ZDHHC7, ZFP91, ZNF592
